Structure: larval intersegmental nerve branch ISNb of A1-7
Species: Drosophila melanogaster
Database: Alliance of Genome Resources curated wild-type expression
Description: A ventral branch of the intersegmental nerve of segments A1-7 that exits the ventral nerve cord through the anterior root of the intersegmental nerve. Its branching point is dorsal to that of ISNd. It consists mostly of motorneuron axons whose soma is located in the next anterior segment, which innervate various ventral somatic muscles including muscles VO1-3 and VL1.
Identifier: FBbt:00007326
Synonyms: ISNb; SNb
Parent terms: is a larval abdominal nerve; part of larval abdominal intersegmental nerve

Genes expressed here (5):
- CadN (Cadherin-N): (embryonic stage 16, immunohistochemistry) PMID:22542600
- gsb-n (gooseberry-neuro): (embryonic stage 16, in situ reporter) PMID:23886579
- stan (starry night): (embryonic stage 17(ii), immunohistochemistry) PMID:17321750
- trol (terribly reduced optic lobes): (embryonic stage 16, immunohistochemistry) PMID:23028146
- unc-5 (unc-5): (embryonic stage 17, immunohistochemistry) PMID:11719202; (embryonic stage 16, immunohistochemistry) PMID:11719202
